# developmental growth involved in morphogenesis

Organism: Danio rerio
Source: FishEnrichr library Phenotype GeneRIF Predicted zscore
Set type: genes predicted for the term from their co-expression with genes already linked to it

Genes (44):
abrab, adcyap1b, adgrg1, aicda, appb, avpr1ab, ccdc136b, chd5, clcn2b, clstn1, cntn1b, cplx2a, eno2, fgf1a, fgf23, fgf5, galr2b, gcgrb, ghsra, hsp70.3, hsp90aa1.2, ifng1, ifng1r, kcnip3b, kif1b,
kif5aa, ldb2a, lurap1, mef2cb, mul2, ndrg4, nr5a1a, nsfa, popdc2, ppp3ca, rxfp1, s100b, sim1a, snap25a, stmn4, tafazzin, tgfb1a, tnni1a, zbtb4
